ZNF783 (Homo sapiens): relations recorded in curated interaction databases

ZNF783 interacts with EIF3M (IntAct/BioGRID) [PMID 32296183]; MRFAP1L1 (BioGRID) [PMID 33961781]; NOTCH2 (BioGRID) [PMID 33961781]; PIN1 (IntAct/BioGRID) [PMID 32296183]; PLAAT5 (IntAct) [PMID 25416956]; PNMA2 (BioGRID) [PMID 33961781]; ZNF212 (IntAct/BioGRID) [PMID 25416956, 32296183]; ZNF398 (IntAct/BioGRID) [PMID 25416956, 28514442, 32296183, 33961781]; ZNF707 (BioGRID) [PMID 26186194]; ZNF746 (BioGRID) [PMID 25315684]; ZNF767P (BioGRID) [PMID 33961781].